Transcription factor: MEF2B (myocyte enhancer factor 2B)
Species: Homo sapiens
Database: ChEA3 tissue library, breast
Content: genes co-expressed with the factor in samples of this tissue

Co-expressed genes (300):
GOLGA8Q, ST13P2, STPG3, RPL23P11, SLC25A6P4, SHANK1, RP11-684B20.1, RP11-113K21.1, NRG2, RTEL1P1, CH17-223I5.7, RP11-498M14.2, RP11-534P19.1, PLA2G2E, RP11-561C5.7, OR1X5P, SIGLEC29P, ASS1P4, GCM2, PRELID3BP2, LA16C-349E11.1, MTND1P33, CH17-223I5.1, RP11-331H2.4, FOXD2,
DGKZP1, SAPCD2P1, DNAJC19P1, RP11-106M3.5, LYPLA2P1, CYP2C56P, IGHV1-17, RP11-71B7.1, RP11-356O22.4, VN1R37P, GRPEL2P3, RCC2P1, CTD-2503O16.3, RP11-1236K1.8, RP11-588F10.1, CRYBB3, MOS, RP5-860F19.8, GAPDHP36, BECN1P2, SNX18P24, RP11-1030E3.2, RP11-795A2.3, RP5-1136G2.1, GOLGA6B,
RP11-366M4.15, PDHA2, CAMK1G, IGFL1P2, FAM218BP, MRPL22P1, AP000648.3, NATP, RP1-276J11.3, RP11-529A4.16, RP13-210D15.4, AK8, GAPDHP37, OR1X1P, AC226150.3, RBP3, CCDC116, RPL29P32, LRRC52, MEFV, ATP5F1AP1, TTC23L, RP1-253B10.1, KRT127P, ARAFP2,
AC016908.1, RP11-271K11.5, RP11-2A1.1, RP5-849L7.1, RP11-524L6.4, GCSHP4, LDHAP1, KRT17P2, AC136616.1, MTCO3P31, RP11-807H22.6, OR5A1, HMGN2P46, PSMB11, RP11-1H8.6, RP11-613H2.3, CTD-3148I10.9, CTD-2324A24.2, RP11-613M5.1, AC080002.1, RP11-403B2.3, MPO, INPP5A, INHCAP, KRT18P43,
RP11-263K4.1, TPST2P1, AP000445.2, RP4-801G22.3, C11orf71, RPSAP37, RP1-106C24.1, RP11-573C10.1, POM121B, LRRC37A12P, AC008984.6, RP11-550I15.1, ARPC3P5, CCDC92, RP11-589M4.4, SNX18P25, C12orf42, RP1-37N7.5, PPP1R1AP2, KRTAP25-1, UBE2CP1, NPHP3-ACAD11, ANG, OCSTAMP, TAS1R3,
MYO15A, GOLGA8CP, PRTN3, ADAMTS7P4, IGHV7-81, KRT8P26, CTD-2353N24.1, NRADDP, AC114812.5, CYP2G2P, CACNA1E, KRT126P, KB-1090H4.2, FRG2LP, MYF5, KRTAP19-4, GOLGA8DP, ADRA1D, OPTC, RP11-440D17.6, MS4A18, AC104389.31, TRBV29-1, SPMAP2, H2BW1,
STRA8, TRAF7, OR1G1, RP11-432M8.20, ABHD17AP5, SLC2A8, SEPHS1P6, KCNN1, RP11-252O18.2, PDE9A, GRIK3, RPS26P55, AC012075.1, IGKV2-14, AC000095.9, ABCF3, RP11-794P6.2, OR5BA1P, LIN7B, ALG1L10P, NKIRAS2, LTK, FRG2MP, TTLL8, RP3-401D24.1,
NLRP9P1, CTB-31N19.2, SLC17A3, RP11-167N4.4, RUFY4, CSPG4P10, RP11-95I19.1, CTRB2, RP11-351I21.6, SPSB4, RP11-313E19.1, TRIM46, VENTXP5, CTD-2012B7.1, UMOD, BCL9P1, OR51L1, STK24P1, RNF19BPX, RIN1, RP5-1193P9.2, CTXND1, OR11J5P, RP11-333A23.2, ASB10,
POLR2MP1, HNRNPA1P31, DNM1P51, RP11-232D9.1, LRRD1, RP11-298A10.1, KRT17P1, CEP83, RP11-146D12.6, RP11-327I22.3, RP11-309L24.4, NIPA2P2, PRAMEF31P, LCT, C3orf86P, NLRP14, TMEM216, ACTR3P2, RP13-395E19.2, AC130360.8, CAMK2A, RP11-215G15.4, OR6C69P, GPR162, PPP1R26P4,
OR5D17P, KRT18P16, C16orf82, NLRP2B, FOXB1, TRBV7-6, RP11-751L19.1, MOB3C, RP11-748H22.1, USP44, RAB42P1, DLEC1P1, GALNT9, SH2D2A, MMP26, HNRNPA3P10, ELAC2, RP11-5N19.3, POLM, CELF6, GRAPL, UBAP1L, LIAT1, FAM194C, RPL10AP1,
DUX4L31, PRR32, FANCD2P2, VIL1, DUX4L33, PRR5, ASB2, OVCH2, GPR42, DEFB108E, NKG7, RELT, IL9RP2, VTI1A, FAM120A, PPP1R35, TRIM64B, CSPG4P13, RPL17P46, DPH1, SLC22A12, OR4Q2, RP1-232L22__A.1, UBE2FP1, SOX14,
CDCP2, NUDT14, MAP1LC3C, TBC1D3P5, KRT24, KIR2DL4, RALY, GDF3, KRT79, ZNF331, EXOC3L2, ELOA3DP, OR52E4, OR4C14P, RP5-1024G6.9, HCG4P7, RPL12P26, HNRNPH1P2, ZBP1, GOLGA6L17P, PKMP2, TDRD15, CHIAP1, RP11-208G20.3, TYRO3
